Organism: Candidozyma auris
Source: Gene Ontology annotations
Aspect: biological process
Evidence codes: IEA electronic annotation

Genes annotated directly (3):
- B9J08_002271: acts upstream of or within, IEA
- B9J08_000598: acts upstream of or within, IEA
- B9J08_004363: acts upstream of or within, IEA

GO term: protein deneddylation
The removal of a ubiquitin-like protein of the NEDD8 type from a protein.
Identifier: GO:0000338
Parent terms: is a protein modification by small protein removal
